microRNA set: negative regulation of cell-substrate adhesion (GO:0010812)
Species: Mus musculus
Database: miEAA, GO Annotations indirect mature

microRNAs (36):
mmu-miR-30e-5p, mmu-miR-146a-5p, mmu-miR-3082-5p, mmu-miR-19b-3p, mmu-miR-124-3p, mmu-miR-29a-3p, mmu-miR-133a-3p, mmu-miR-467f, mmu-miR-380-3p, mmu-miR-136-5p, mmu-miR-98-5p, mmu-miR-34a-5p, mmu-miR-31-5p, mmu-miR-184-3p, mmu-miR-654-3p, mmu-miR-146b-5p, mmu-miR-19a-3p, mmu-miR-126a-3p, mmu-miR-804, mmu-miR-742-3p, mmu-miR-155-5p, mmu-miR-3089-5p, mmu-miR-1a-3p, mmu-miR-146a-3p, mmu-miR-206-3p,
mmu-miR-148a-3p, mmu-miR-34c-5p, mmu-miR-466f-3p, mmu-let-7e-5p, mmu-miR-3113-5p, mmu-miR-29b-3p, mmu-miR-34a-3p, mmu-miR-669f-3p, mmu-miR-1195, mmu-miR-568, mmu-miR-139-5p
